# 3-beta-hydroxy-Delta5-steroid dehydrogenase (NAD+) activity

Organism: Bos taurus
Source: Gene Ontology annotations
Aspect: molecular function
Evidence codes: IEA electronic annotation

Catalysis of the reaction: a 3-beta-hydroxy-Delta(5)-steroid + NAD+ = a 3-oxo-Delta(5)-steroid + NADH + H+. Also acts on on 3-beta-hydroxypregn-5-en-20-one to form progesterone.

Genes annotated directly (1):
- HSD3B1 (hydroxy-delta-5-steroid dehydrogenase, 3 beta- and steroid delta-isomerase 1): enables, IEA

Identifier: GO:0003854
Synonyms: 3-beta-hydroxy-D5-steroid dehydrogenase activity
Parent terms: is a steroid dehydrogenase activity, acting on the CH-OH group of donors, NAD or NADP as acceptor
